Phenotype: Brittle hair
Organism: Homo sapiens
Source: Human Phenotype Ontology gene annotations
Fragile, easily breakable hair, i.e., with reduced tensile strength.
Identifier: HP:0002299
Parent terms: is a Abnormality of hair texture
Child terms with annotated genes: Brittle scalp hair (2)

Genes with this phenotype in their diseases (64):
- AARS1 (alanyl-tRNA synthetase 1): Trichothiodystrophy (ORPHA:33364, occasional)
- ADAM17 (ADAM metallopeptidase domain 17): hypotrichosis 16 (OMIM:621490)
- ASL (argininosuccinate lyase): argininosuccinic aciduria (OMIM:207900)
- ATAD3A (ATPase family AAA domain containing 3A): pontocerebellar hypoplasia, hypotonia, and respiratory insufficiency syndrome, neonatal lethal (OMIM:618810, 6/11)
- ATP6V0A2 (ATPase H+ transporting V0 subunit a2): autosomal recessive cutis laxa type 2A (OMIM:219200)
- ATP7A (ATPase copper transporting alpha): Menkes disease (OMIM:309400, 1/1)
- BCS1L (BCS1 ubiquinol-cytochrome c reductase complex chaperone): mitochondrial complex III deficiency nuclear type 1 (OMIM:124000); Björnstad syndrome (ORPHA:123, very frequent); Bjornstad syndrome (OMIM:262000)
- BRAF (B-Raf proto-oncogene, serine/threonine kinase): Cardiofaciocutaneous syndrome (ORPHA:1340, very frequent)
- CARS1 (cysteinyl-tRNA synthetase 1): Trichothiodystrophy (ORPHA:33364, occasional); microcephaly, developmental delay, and brittle hair syndrome (OMIM:618891)
- CBS (cystathionine beta-synthase): classic homocystinuria (OMIM:236200)
- CDH3 (cadherin 3): Hypotrichosis with juvenile macular degeneration (ORPHA:1573, frequent)
- CDSN (corneodesmosin): peeling skin syndrome 1 (OMIM:270300, 2/4)
- DBR1 (debranching RNA lariats 1): Trichothiodystrophy (ORPHA:33364, occasional)
- DCLRE1C (DNA cross-link repair 1C): Omenn syndrome (OMIM:603554, 1/1)
- DSG4 (desmoglein 4): Monilethrix (ORPHA:573, very frequent); hypotrichosis 6 (OMIM:607903, 6/6)
- EDA (ectodysplasin A): X-linked hypohidrotic ectodermal dysplasia (OMIM:305100)
- EDARADD (EDAR associated via death domain): ectodermal dysplasia 11A, hypohidrotic/hair/tooth type, autosomal dominant (OMIM:614940, 3/3)
- ERCC2 (ERCC excision repair 2, TFIIH core complex helicase subunit): Trichothiodystrophy (ORPHA:33364, occasional); trichothiodystrophy 1, photosensitive (OMIM:601675)
- ERCC3 (ERCC excision repair 3, TFIIH core complex helicase subunit): Trichothiodystrophy (ORPHA:33364, occasional)
- GJA1 (gap junction protein alpha 1): autosomal dominant palmoplantar keratoderma and congenital alopecia (OMIM:104100, 2/2); Oculodentodigital dysplasia (ORPHA:2710, occasional)
- GJB6 (gap junction protein beta 6): Clouston syndrome (OMIM:129500)
- GNPTAB (N-acetylglucosamine-1-phosphate transferase subunits alpha and beta): mucolipidosis type II (OMIM:252500, 1/7)
- GTF2E2 (general transcription factor IIE subunit 2): trichothiodystrophy 6, nonphotosensitive (OMIM:616943, 2/2); Trichothiodystrophy (ORPHA:33364, occasional)
- GTF2H5 (general transcription factor IIH subunit 5): Trichothiodystrophy (ORPHA:33364, occasional); trichothiodystrophy 3, photosensitive (OMIM:616395, 4/4)
- GTPBP1 (GTP binding protein 1): neurodevelopmental disorder with characteristic facial and ectodermal features and tetraparesis 1 (OMIM:620888, 4/4)
- GTPBP2 (GTP binding protein 2): Jaberi-Elahi syndrome (OMIM:617988, 18/18)
- ITPR3 (inositol 1,4,5-trisphosphate receptor type 3): immunodeficiency 133 (OMIM:621254, 1/1)
- KRAS (KRas proto-oncogene, GTPase): Cardiofaciocutaneous syndrome (ORPHA:1340, very frequent)
- KREMEN1 (kringle containing transmembrane protein 1): ectodermal dysplasia 13, hair/tooth type (OMIM:617392, 56/56)
- KRT25 (keratin 25): Woolly hair (ORPHA:170, very frequent)
- KRT71 (keratin 71): Woolly hair (ORPHA:170, very frequent)
- KRT74 (keratin 74): Woolly hair (ORPHA:170, very frequent); ectodermal dysplasia 7, hair/nail type (OMIM:614929, 4/4)
- KRT81 (keratin 81): Monilethrix (ORPHA:573, very frequent)
- KRT83 (keratin 83): Monilethrix (ORPHA:573, very frequent); monilethrix-3 (OMIM:621170, 3/3)
- KRT85 (keratin 85): ectodermal dysplasia 4, hair/nail type (OMIM:602032)
- KRT86 (keratin 86): monilethrix-1 (OMIM:158000); Monilethrix (ORPHA:573, very frequent)
- LIPH (lipase H): hypotrichosis 7 (OMIM:604379); Woolly hair (ORPHA:170, very frequent)
- LPAR6 (lysophosphatidic acid receptor 6): Woolly hair (ORPHA:170, very frequent)
- MAP2K1 (mitogen-activated protein kinase kinase 1): Cardiofaciocutaneous syndrome (ORPHA:1340, very frequent)
- MAP2K2 (mitogen-activated protein kinase kinase 2): Cardiofaciocutaneous syndrome (ORPHA:1340, very frequent)
- MPLKIP (M-phase specific PLK1 interacting protein): trichothiodystrophy 4, nonphotosensitive (OMIM:234050, 1/1); Trichothiodystrophy (ORPHA:33364, occasional)
- MPV17 (mitochondrial inner membrane protein MPV17): mitochondrial DNA depletion syndrome 6 (hepatocerebral type) (OMIM:256810, 1/1)
- NECTIN1 (nectin cell adhesion molecule 1): cleft lip/palate-ectodermal dysplasia syndrome (OMIM:225060)
- NFIX (nuclear factor I X): Marshall-Smith syndrome (OMIM:602535, 1/2)
- OFD1 (OFD1 centriole and centriolar satellite protein): Orofaciodigital syndrome type 1 (ORPHA:2750, occasional)
- PORCN (porcupine O-acyltransferase): focal dermal hypoplasia (OMIM:305600); Focal dermal hypoplasia (ORPHA:2092, frequent)
- PQBP1 (polyglutamine binding protein 1): X-linked intellectual disability, Golabi-Ito-Hall type (ORPHA:93947, frequent); Renpenning syndrome (OMIM:309500, 2/22)
- PRR12 (proline rich 12): neuroocular syndrome 1 (OMIM:619539, 1/5)
- RAG1 (recombination activating 1): Omenn syndrome (OMIM:603554, 1/1)
- RAG2 (recombination activating 2): Omenn syndrome (OMIM:603554, 1/1)
- RNF113A (ring finger protein 113A): trichothiodystrophy 5, nonphotosensitive (OMIM:300953, 2/2); Trichothiodystrophy (ORPHA:33364, occasional)
- RPS23 (ribosomal protein S23): brachycephaly, trichomegaly, and developmental delay (OMIM:617412, 1/2)
- SCUBE3 (signal peptide, CUB domain and EGF like domain containing 3): short stature, facial dysmorphism, and skeletal anomalies with or without cardiac anomalies 2 (OMIM:619184, 2/15)
- SEC23A (SEC23 homolog A, COPII component): Craniolenticulosutural dysplasia (ORPHA:50814, very frequent); craniolenticulosutural dysplasia (OMIM:607812, 4/4)
- SEL1L (SEL1L adaptor subunit of SYVN1 ubiquitin ligase): neurodevelopmental disorder with hypotonia, poor growth, dysmorphic facies, and agammaglobulinemia (OMIM:621068, 1/4)
- SKIC2 (SKI2 subunit of superkiller complex): trichohepatoenteric syndrome 2 (OMIM:614602); Trichohepatoenteric syndrome (ORPHA:84064, frequent)
- SKIC3 (SKI3 subunit of superkiller complex): trichohepatoenteric syndrome 1 (OMIM:222470); Trichohepatoenteric syndrome (ORPHA:84064, frequent)
- SLC25A24 (solute carrier family 25 member 24): Progeroid syndrome, Petty type (ORPHA:2963, very frequent)
- SPINK5 (serine peptidase inhibitor Kazal type 5): Netherton syndrome (OMIM:256500, 17/17); Netherton syndrome (ORPHA:634, very frequent)
- ST14 (ST14 transmembrane serine protease matriptase): autosomal recessive congenital ichthyosis 11 (OMIM:602400, 3/3)
- TARS1 (threonyl-tRNA synthetase 1): trichothiodystrophy 7, nonphotosensitive (OMIM:618546); Trichothiodystrophy (ORPHA:33364, occasional)
- TCHH (trichohyalin): uncombable hair syndrome 3 (OMIM:617252, 1/1)
- TRNT1 (tRNA nucleotidyl transferase 1): congenital sideroblastic anemia-B-cell immunodeficiency-periodic fever-developmental delay syndrome (OMIM:616084, 3/3)
- ZMPSTE24 (zinc metallopeptidase STE24): mandibuloacral dysplasia with type B lipodystrophy (OMIM:608612, 1/1)
